Organism: Homo sapiens
Source: Harmonizome dataset DisGeNET Gene-Disease Associations
Set type: disease
Association: gene-disease associations curated from genetic association studies
Measurement: genetic association by data aggregation from genome-wide association and other genetic association studies

Genes (11):
CDKN2A, BCL2, RPP14, CNKSR1, S100A9, PLK3, CDK2AP2, SMUG1, SF3B6, SUB1, LAMTOR2

Gene set: Primary Cerebral Lymphoma
Link: https://www.disgenet.org/browser/0/1/0/C0240803
